# nuclear receptor activity

Organism: Caenorhabditis elegans
Source: Gene Ontology annotations
Aspect: molecular function
Evidence codes: IBA biological aspect of ancestor; IDA direct assay; IEA electronic annotation; ISS sequence or structural similarity

A DNA-binding transcription factor activity regulated by binding to a ligand that modulates the transcription of specific gene sets transcribed by RNA polymerase II. Nuclear receptor ligands are usually lipid-based (such as a steroid hormone) and the binding of the ligand to its receptor often occurs in the cytosol, which leads to its translocation to the nucleus.

Genes annotated directly (5):
- nhr-176 (Nuclear hormone receptor family nhr-176): enables, IDA PMID:25406993
- nhr-8 (Nuclear hormone receptor family member nhr-8): enables, IBA; ISS PMID:23931753
- nhr-35 (Nuclear hormone receptor family member nhr-35): enables, IEA; IBA
- ahr-1 (Aryl hydrocarbon receptor protein 1): contributes to, ISS | enables, IBA
- daf-12 (Nuclear hormone receptor HR3;Nuclear hormone receptor family member daf-12): enables, IDA PMID:19342589; IBA

Genes annotated directly: enables, IBA (53):
fax-1 nhr-1 nhr-10 nhr-100 nhr-101 nhr-111 nhr-114 nhr-116 nhr-118 nhr-120 nhr-129 nhr-136 nhr-137 nhr-14 nhr-141 nhr-147 nhr-148 nhr-149 nhr-152 nhr-153 nhr-154 nhr-168 nhr-17 nhr-173 nhr-2
nhr-204 nhr-206 nhr-207 nhr-208 nhr-209 nhr-221 nhr-229 nhr-23 nhr-236 nhr-239 nhr-36 nhr-40 nhr-41 nhr-47 nhr-48 nhr-49 nhr-60 nhr-64 nhr-67 nhr-68 nhr-69 nhr-7 nhr-76 nhr-85 nhr-91
nhr-93 sex-1 unc-55

Genes annotated directly: enables, IEA (6):
- nhr-43 (Nuclear hormone receptor family member nhr-43)
- nhr-277 (Nuclear receptor)
- odr-7 (Nuclear hormone receptor family member odr-7)
- nhr-38 (Nuclear receptor domain-containing protein)
- nhr-25 (Nuclear hormone receptor family member nhr-25)
- nhr-258 (Nuclear Hormone Receptor family)

Identifier: GO:0004879
Synonyms: ligand-activated sequence-specific DNA binding RNA polymerase II transcription factor activity; RNA polymerase II transcription factor activity, ligand-activated sequence-specific DNA binding
Parent terms: is a DNA-binding transcription factor activity, RNA polymerase II-specific; is a signaling receptor activity; is a ligand-modulated transcription factor activity
Child terms with annotated genes: nuclear steroid receptor activity (1)
